# ZNF226 (zinc finger protein 226)

Organism: Homo sapiens
Source: ChEA3 tissue library, other lower GI
Content: genes co-expressed with the factor in samples of this tissue

Co-expressed genes (300):
TRDMT1, PIBF1, MYNN, ZNF721, DCLRE1C, ZNF680, MTF2, AASDH, KCNV1, NXNL2, ZNF493, UGGT2, CD160, RP11-255H23.2, RUFY2, ZNF93, ZNF235, ZNF136, SLX4IP, CARF, ZNF100, FSD1L, FRRS1, FBXO22, SHPRH,
OTUD6B, PHIP, NEK1, USP37, DPH6, SMC6, ZNF737, ING3, ZSCAN31, TEX35, N4BP2L2, ODF2L, ZNF141, SCAF11, ZDHHC15, ICE2, ANGEL2, MAB21L3, ZNF480, TYW5, PGBD2, ANKAR, TCEANC, CEP57L1, ZNF852,
SPATA6, ZPBP2, PTER, EPPIN, ZFP30, PTPN4, ZNF43, POLG2, ZNF44, ZNF708, MTHFD2L, MTBP, RP11-749H20.3, AL356053.1, TRA2B, KIAA0586, FAM151B, BET1, TMC2, BBIP1, CEP83, RP11-536C10.3, KCNMB3, ZNF84, ZFYVE16,
ZNF37BP, ZNF254, STK3, BRWD1, ZNF606, THOC1, ZNF443, ASB4, TRIM13, TAS2R19, RICTOR, ZNF225, TMEM67, EBLN2, GTF2H2, EFHC1, TAS2R64P, DNAH6, TIGD4, ZNF780A, TRNT1, DNAH7, ZDHHC21, TTC32, NFXL1,
CLHC1, ZNF441, CEP85L, KATNAL2, HELQ, ALG10B, REPS2, ZNF502, USP45, VNN3P, GGNBP1, EEF1AKMT2, APPBP2, ZMYM5, ELP2, METTL4, ATPSCKMT, PCM1, SPICE1, DYNC2LI1, RLIG1, ZNF252P, CLN5, PACRGL, MRE11,
ZNF66, ACVR2B, MMS22L, SMC5, ZNF660, TAS2R31, SPDYE10, GPR137C, RGR, ZNF782, TECRL, ZNF776, ZMYM2, CEP70, CHORDC1, ZNF451, GNRHR2, ZNF85, TAS2R20, ZNF594, VPS50, MOB4, OR11A1, KATNBL1, ZNF33B,
DELEC1, OMA1, DNM1L, XRCC2, FZD3, CEP290, NKTR, ERI2, SNX14, KRR1P1, RP11-526A4.1, AC073052.1, KBTBD6, AL596220.1, ZC3H11D, AC000367.1, LECT2, RP3-382I10.7, ZNF638, PRORSD1P, CCDC169, PTBP2, ZNF559, NAPG, HOOK3,
HSPBAP1, TOGARAM1, RAB33B, EFCAB7, SAMD13, GPLD1, RMDN1, ZNF292, ZNF577, ATG12, GCSAML, ZNF37A, ZNF678, PUS7L, ZNF626, SENP6, SYCP3, SOX5, AC063976.7, ZBTB37, B3GAT1, SCLT1, FPGT, THOC2, RIF1,
U2SURP, TAS2R14, DNTTIP2, SRFBP1, ZBTB24, C9orf72, RBM45, REST, ZNF280D, RBAK, FAM185BP, RGS17, RP11-47I22.4, MLH3, PIK3C3, KANSL1L, GLMN, PAXIP1, VCPKMT, ARL6, GPATCH2, ZNF586, CHD1, SPRY3, HTRA4,
ZNF248, C6orf163, RIGI, CTD-2245F17.3, MON2, RP11-153M7.3, WHAMMP2, RNF180, ZNF595, ZFP37, KLHL28, SP4, NAA16, CCNT2, ZNF33A, EXOC1, OXR1, SPATA6L, EFCAB6, CCDC7, MPHOSPH9, BMPR1B, AACSP1, TTC12, TRAPPC3L,
TVP23B, PPIP5K2, RFX3, KLHL7, DNAH14, TAS2R15P, MIER1, NUDT13, CFAP69, PHF20L1, EIF4E, ZNF484, TM2D1, COA1, ZNF148, ZFP14, CDH12P2, ZNF207, ZNF736, AC026348.1, SUV39H2, CEP68, MSANTD4, SLC25A30, ORC2,
ZNF880, RP11-313J2.1, NME9, RP1-224A6.8, ZNF439, ESCO1, GFM2, AFG1L, PRKAA2, RGPD3, CEP295, ZNF644, SPP2, PIGN, RP11-705C15.2, ZNF519, EXOC6, FANCL, MTMR8, ATR, CTD-2313N18.8, G2E3, DPY19L1P1, TMLHE, ARHGEF33
